Eumetazoa
Homo sapiens, miEAA, MirGeneDB node family precursor

microRNAs (8):
hsa-mir-125b-1 hsa-mir-99b hsa-mir-99a hsa-mir-10a hsa-mir-10b hsa-mir-125b-2 hsa-mir-125a hsa-mir-100
